# ZNF611 (zinc finger protein 611)

Organism: Homo sapiens
Source: ChEA3 tissue library, other lower GI
Content: genes co-expressed with the factor in samples of this tissue

Co-expressed genes (299):
PLCB1, PRKX, RHEX, ZNF652, ST3GAL6, RANBP17, SRGAP3, HOMER2, RPS6KA5, ATXN3, FRMD4B, CCDC30, ZNF814, MOGAT1, DNAH11, ALG11, TFPI, THEM4, KLRD1, TEC, ALDH6A1, SPICE1, SPEF2, KIAA2012, MPV17L,
CHD6, ZNF431, USP53, TFCP2L1, CMYA5, TAF1D, MYLK3, FSBP, ZNF26, ZNF471, ZNF320, SORBS2, MAP2K6, DNAL1, HNRNPA1P54, CCDC146, MCPH1, GLB1L3, SPATA17, USP8, ZNF506, CCDC122, ESYT3, ZNF562, TMEM154,
GRHL2, EPPIN, PAPSS1, MTHFD2L, ATP6V1C2, CCDC191, CCDC125, MTA3, MPPED2, OTUD7B, TXK, NT5DC3, PCCA, CCDC90B, EXPH5, TLR5, NEK1, INTU, POU5F2, C8orf34, DNAH5, CEP70, DBT, NPFFR1, EFHC1,
ZNF442, SAT1, PAAF1, BDP1, MAGI1, GOLGA2P5, ZNF844, PPFIBP1, ZNF66, CNKSR3, CTAGE9, DRC8, SLFN12L, EFCAB12, HYDIN, ADGB, DMAC2L, KIF27, DENND2C, TMEM161B, AK9, MDM2, ANK3, ZNF670-ZNF695, GSTO2,
FREM2, EDRF1, ZNF268, POU5F1B, HOOK3, TOGARAM2, ZNF826P, NME7, KIR3DX1, CCDC171, ZNF791, LRRC1, CA5B, MTRFR, SOX5, STK33, AK7, ZNF552, EHF, CFAP69, SERPINA10, ZNF273, PPP1R9A, ZNF382, DRC9,
AC063976.7, AMN1, WHAMMP3, RGSL1, ZNF626, USP49, FAM227A, SERAC1, NEBL, GATAD1, ENTPD3, ARID4B, PTGR2, RASEF, MTO1, STX18, ODF2L, PGBD4, DNAH7, LLPH, RP11-444E17.6, IL20RA, L3MBTL4, ZNF765, ZNF559,
HELB, IFT56, CFAP251, NFXL1, AP1S3, AF196972.3, BOD1L1, FYB2, ANKUB1, TEX9, NWD1, FCF1P5, CEP76, RAD54B, ACP3, OMG, RNPC3, SHTN1, ZMYND8, RNF115, OLA1P3, ZBTB25, CD200, DNAI7, ELP3,
GALR1, POC1B, PDZD2, DNAH6, ZNF701, ZNF891, ZNF486, RBM39, DNAH12, XRCC2, ZNF100, CFAP44, ZNF675, CLMN, TEX55, ZNF44, FBXL20, LPAR3, STRBP, BBOF1, LRRC37A4P, ZNF430, FAM221A, PDE6A, EFCAB6,
GK5, REV3L, ARHGEF35, TSEN2, ZC3H6, LYRM7, SLTM, ENPP3, CCDC66, CHMP1B2P, AP3B2, CTD-2026D20.3, INO80C, ELP2, SENP7, NPHP3, NXNL2, CXorf38, IFT54, RP11-471G13.5, TMCC1, ANKRD26, TDP1, OFD1, RP11-507K12.1,
ZNF8, ZNF737, ZNF383, PTPN2, TPD52L1, GTF2H2, KCNG3, NAALADL2, VTCN1, ZNF546, RLIMP1, TTC7B, ARL5AP2, RCC2P6, ZNF527, MYO5C, CDC14A, UBE2D2, APOL4, DZANK1, DNAAF1, CWH43, QTRT2, SPAG1, BCKDHB,
AKAP19, UBXN10, ANKRD36, TRMT9B, SCYL3, ZBTB20, NEMF, PKHD1L1, ZNF793, TADA2A, PATJ, CFAP57, NPHP1, NANOGP2, SLAIN1, TMEM260, ALKAL2, MTRNR2L12, SMAD9, HIBCH, ZNF200, LHFPL5, MTR, MACROD2, CCDC170,
DCDC1, RNF180, AP002962.1, A2ML1, MLANA, C12orf60, CFAP221, PRRC2C, ZNF713, MDM4, SLC1A6, YIPF4, NUGGC, SLC24A4, NOX4, NFIB, C5AR2, ZFP42, TMEM68, ABCA12, CYB5R5, CEP57L1, KRT8P28, MEGF10
